Organism: Mus musculus
Source: Enrichr library MGI Mammalian Phenotype Level 4 2024
Set type: genes associated with a phenotype
Resource: http://www.informatics.jax.org/

Genes (10):
- Nrtn (neurturin)
- Nkx3-1 (NK3 homeobox 1)
- Stat5a (signal transducer and activator of transcription 5A)
- Prlr (prolactin receptor)
- Psap (prosaposin)
- Pten (phosphatase and tensin homolog)
- Acp3 (acid phosphatase 3)
- Rln1 (relaxin 1)
- Wdr77 (WD repeat domain 77)
- Eaf2 (ELL associated factor 2)

Gene list: Abnormal Prostate Gland Epithelium Morphology MP:0001168
